Organism: Rattus norvegicus
Source: Gene Ontology annotations
Aspect: biological process
Evidence codes: IEA electronic annotation; ISO sequence orthology

Genes annotated directly (1):
- Ints1 (integrator complex subunit 1): acts upstream of or within, ISO | involved in, IEA

GO term: U2 snRNA 3'-end processing
Any process involved in forming the mature 3' end of a U2 snRNA molecule.
Identifier: GO:0034474
Synonyms: U2 snRNA 3' end processing
Parent terms: is a snRNA 3'-end processing
